cellular response to iron ion starvation
Nakaseomyces glabratus CBS 138, Gene Ontology annotations

Any process that results in a change in state or activity of a cell (in terms of movement, secretion, enzyme production, gene expression, etc.) as a result of deprivation of iron ions.

Identifier: GO:0010106
Parent terms: is a cellular response to starvation; part of intracellular iron ion homeostasis
Aspect: biological process
Evidence codes: IEA electronic annotation

Genes annotated directly (3):
- AFT1 (DNA-binding transcription factor AFT1): acts upstream of or within, IEA
- AFT2 (Aft2p): acts upstream of or within, IEA
- FRE6: acts upstream of or within, IEA
